VIIIB, left, lateral hemisphere
Homo sapiens, Harmonizome dataset Allen Brain Atlas Adult Human Brain Tissue Gene Expression Profiles

Set type: tissue
Association: gene-tissue associations by differential expression of gene across tissues
Measurement: gene expression by microarray

High expression (1644):
IFNE, LUC7L3, BEST3, NKAPD1, ADAMTS16, SRSF10, HELQ, MYEF2, ERP44, LCOR, RUMY4, SHPRH, SYT14, FMR1, C5orf46, THUMPD2, ZBTB41, CDC23, RAB3IP, ZNF143, USP44, GNPDA2, PRPF38B, PHIP, UBA2,
PPP6R3, RSBN1L, MYNN, MTHFD1L, HCG27, LYST, FANCM, TTC33, PPHLN1, CRY1, REV1, POU2F1, UPF3B, SMC5, LOC157562, P2RX4, XRN1, ARMC8, REL, RALGAPA1, RGPD1, ZBED5, SVBP, CEP170, MPP4,
ARID2, ZNF678, IGIP, USP37, CCDC82, PTEN, ARID4B, USP47, CSNK1A1, VPS54, KHDRBS1, MORC3, ANKRD12, PWWP2A, POLB, RBM27, ZNF292, YTHDC1, NPM1, TENT4B, PPIG, ZNF596, NT5C3A, ZNF251, ZFC3H1,
CRTAM, CTBP2, WAC, CASP8AP2, CDK8, CHD1, PCM1, APPL1, CAND1, CNOT2, RBM26, OBI1, KLF11, SS18L1, CGGBP1, APAF1, FAM135A, PHTF1, ANP32E, LEAP2, RBM25, MALT1, PDE7A, PABIR1, PRIMPOL,
ZNF273, SNIP1, ZNF562, ZNF248, SMC3, ZNF681, AFTPH, ABCA5, INTS6L, LTBP3, ZNF433, SMCHD1, PALB2, LPCAT3, MCPH1, TAF2, POLR3F, CPAP, LIN7C, CHD9, CSTF2, BDP1, RAB28, DEK, HFM1,
PRRC1, PKN2, GLCE, SPIN3, PAN3, PDK1, ZBED8, HNRNPH1, BCL6, NPM1P39, EPB41L5, ABHD18, KRAS, ANAPC10, BAG5, VPS26A, DFFB, PURG, HAUS3, PRRC2C, NAA16, SETD2, MRPS5, ATAD2B, MCU,
AKAP9, LOC283588, SLAIN2, NAB1, DHX9, TRMT11, TUBGCP3, CCDC18, RMND5A, DHX29, LTA4H, PRDM1, ALS2, NUP58, GPBP1, SNRNP48, LOC90834, METTL25, SYCP3, JMJD1C, ZNF566, RIC1, TBP, LRCH3, COG3,
FNBP4, HNRNPA1P12, MED23, FRMD6, OXSR1, DRAM2, VPS45, RESF1, CNOT6L, ATAD5, SUMO2, LINC01560, USP3, RIC3, BAGE, PLGLB2, PSG3, MAP3K21, NUP98, SOCS5, MGC70870, ZBED8L, FBXO5, FBXO4, ZNF559,
RUNDC3B, WDR33, LOC730268, COIL, AQR, ZNF501, ANKRD36B, BTBD7, PNISR, SERBP1, CTBP2P4, RALGAPB, PRKAB2, POLR2B, ZNF12, KIN, NCAPD3, KHDC4, NEMF, RBMXL1, SMAD4, PCMTD2, ATOSA, HNRNPA1, ARFGAP3,
DDX47, GNRH1, KRIT1, NSMAF, CASP3, PRPSAP2, C3orf62, XRRA1, RFXAP, ADAM9, DIS3, DDX50, TARDBP, ELP4, ESCO1, NUP160, SEC24A, GALNT7, FLJ37201, ARFGEF3, MTF2, FAM13A-AS1, CCDC93, ZC3H6, RPS3,
RELN, RNF2, SUPT16H, FAF2, CERKL, MIR4453HG, EXOSC9, DCAF13P3, POLR2D, UHRF2, SCAND3, AGBL3, NUP205, ZNF407, PCDHGB3, SBNO1, ZNF250, GPR137C, NKTR, TRAPPC2, PUM2, MBTD1, RSBN1, ZNF830, XPO1,
GRIK2, ZNF493, EIF1AX, PSIP1, SNX25, PRIM2, DESI2, RNF111, LSMEM1, SENP1, MPZL3, RIPPLY2, LOC100289230, DENND4C, MBD4, TRAPPC8, NUP54, U2AF1, CD2AP, KIAA1586, RBM15, DCLRE1C, ARHGAP29, GGNBP2, TBC1D23,
ZNF738, ZNF134, BPTF, ASB8, ZNF343, SIRT1, U2SURP, RPL17, RPS6KB1, TOPORS, METTL14, EXOG, SPATA9, LOC100132705, HNRNPK, CCNL1, PAPOLB, FBXL4, LURAP1L, SRSF11, ATF1, CLK4, EPM2AIP1, RNF146, NR1D2,
USP1, MCM6, HYCC2, RC3H1, NUDCD1, ANK3, RBM39, H3Y1, TSPAN9, AASDH, CDK12, ZBTB34, SUMO4, RPL18, RPL23AP32, CENPC, CUL4B, MTPAP, PCDHAC1, KAZN, BICRAL, SLC26A5, ZNF761, NANOG, CCDC186,
ANKRA2, DDX39B, RPL13AP20, NHEJ1, IQCB1, HOOK1, DMTF1, MED17, ZRANB1, GNPNAT1, SUSD6, CNTLN, SETX, COG2, RBM7, RAPGEF6, ZNF148, MIER1, LINC00623, KATNBL1, FGF5, C11orf58, BOD1L1, WDR82, BSDC1,
MCMBP, TAF5, PRPF39, ZNF274, PMS1, C2orf42, ZNF644, GTF3C4, ZDHHC21, DCLRE1B, KAT7, EPC1, KIF20B, ULBP2, HECTD1, BRWD3, SMG1, TCAM1P, LOC256374, ATRX, TDRD6, INO80, CNOT6, KDM4C, INPP5B,
TMEM161B, PRP4K, TBC1D3F, EMSY, ZBTB11, FBXL5, TTC17, LINC00115, ANKRD28, MFAP3, TTC21B, OR51G2, ABT1, BEND3, PCGF6, GPLD1, SECISBP2, SMG1P1, TRMT1L, HEATR3, BCCIP, ZNF782, G2E3, LOC387820, ZNF781,
ZIC2, CHIC2, ZNF302, ZNF638, ZNF589, ZP1, RPIA, LOC100506282, ZC3H11A, SENP7, DEPDC1, TBL1XR1, NDP, HNRNPD, H3C11, ZNF527, TFAMP1, LOC114224, THAP12, GINS1, BTG1, ZNF430, FOXN3, ARNT, ZNF519,
ASB7, AEBP2, MAGOHB, SCN2A, RIOK2, DBIL5P, LRIF1, ELL3, PRIM1, RNFT1, ZNF304, PRORSD1P, GSTA4, SFPQ, LSM6, ZNF180, HNRNPA3, RPS21, RPL14, HBS1L, COL13A1, ZNF585A, RLF, TRAPPC11, LOC649294,
ZFP82, ARRDC3, RRN3, LCLAT1, CRYGS, SUZ12, HDX, H3-3B, PARG, R3HCC1L, GTF2A1, SRSF7, CCDC59, VPS72, NUP153, RBAK, ZNF700, DPH6, ZNF354B, TTC31, PLEKHA8, ADPRM, NEMP1, STAG1, TSEN2,
HNRNPA1P60, SPOP, CWC22, COG6, NPAT, REV3L, ICE2, H2BW2, CREBZF, CTCF, BCL2L15, ERCC6L2, MSANTD2, ZNF439, NOVA1, EIF3E, ZNF281, ACSF2, ARVCF, C2CD5, ZSCAN26, GOLGA4, DENND4A, DOP1A, COL19A1,
CCDC144A, STK31, ALDH1L2, CPN2, RPL27A, LOC100133299, FIGNL1, ANKRD49, NOL11, FGF14, LOC100133920, TMEM39A, L3HYPDH, SASS6, TMEM81, CREB1, PCID2, BAZ1B, GID8, SLC25A27, RBMX2, RAF1, FAM13A, SMNDC1, VCAN,
PDE3B, COPB1, HNRNPA3P1, ORC4, MKRN2, INTS6, TMEM62, RCOR3, SLC25A43, ERGIC2, ZMYM6, FBXO25, EEF1AKMT2, NANOGP1, HNRNPA1L2, STAG2, TIA1, BEND3P3, METAP2, MBIP, PARP16, MLLT10, ZNF34, ZNF300P1, STK38,
HNRNPU, USP15, NSD3, CSGALNACT2, CTBP2P5, RPL5, EPG5, CTDSPL2, IER3IP1, SCNM1, OR5B17, SEC24B, EIF3A, WASF3, RPL7, ANKRD18B, S100A7, ZRANB2, MED30, TMCO6, SINHCAF, RSF1, BLMH, PRC1, KMT5B,
SYNCRIP, PDS5A, C1orf162, PLK5, ABCA10, MON2, EIF4B, MTERF1, ENPP3, RPL34, MTO1, LHFPL6, SLC10A5, ZNF28, MNAT1, ZNF121, PCDHGB8P, MEPCE, SLC37A3, ZNF57, HLTF, ERCC3, SETD5, ALX3, UIMC1,
PISD, PLAG1, LOC441204, ZNF680, ZNF112, MCTP1, MTERF2, SLTM, LINC00667, ZNF451, ABHD13, ASNSD1, PCGF3, PURA, LUC7L2, PCMTD1, LRRC37BP1, USP28, DLG1, LOC100128174, ANKRD36C, URB2, RAB33B, GTF2E2, PHF20,
AFG2A, NUP107, THOC2, ZNF222, VIRMA, SLC24A5, SVEP1, ZCCHC4, KHDC3L, RBBP6, GABPB1, GIT2, CPSF6, TOP2B, TDG, RPL4, TTI2, GALNT12, ZNF484, ZNF441, RUNX1T1, KANSL1, LIPJ, ZNF233, PDIK1L,
RFC4, WHAMMP3, TPRKB, TULP3, CLK3, ZNF287, FUT9, THUMPD1, CDK13, ELMO2, SLC16A9, EP300, NIBAN3, CLIP1, VAMP4, ZHX1, DKFZP586I1420, TXNDC11, NAALADL1, ZNF26, DCAF1, RPA1, ARF6, DONSON, ZBED4,
RALGAPA2, CTDSP2, TNRC6B, LYG1, PIK3R3, USP34, BFAR, ZNF547, ZDHHC2, PKLR, ING3, PCDHA9, CWF19L2, NUP42, MGC27382, WDR89, CATSPER2, CCT2, YIPF7, LOC100130700, TPT1-AS1, LOC441728, RPS8, ZNF655, SPMIP10,
TUBE1, DDHD2, SMIM19, SLC30A7, HIPK1, SPDL1, PHC3, QRICH1, DCP2, PRO2012, ZSCAN23, GPATCH8, ZNF564, ZNF699, RABGGTB, BRD1, ELOA, UTP18, KDM1A, SCAF8, PBRM1, H3-5, TDP2, PRPF38A, SLIRP-OT1,
RANBP1, ALG10B, HSD17B13, TIGD2, SYNE2, ZNF528, MRFAP1L1, ZNF709, TIMM21, RPL13AP3, GCNT1, ZNF267, RHOXF1, SNRK, DNAJB14, AMY1B, LIN9, RAX2, ST7, UBTD2, RRM2, DRG1, ZNF382, DUSP11, ZNF263,
EDEM3, TCEANC, LINC01205, CCAR1, ZNF236, RUFY2, EPB41L4A-AS1, LOC646127, ZCCHC7, YTHDC2, ZXDC, USP32P2, ZFX, FAM193A, ZNF551, ZNF770, RRP15, TSLIG3B, ARIH1, CEP68, ZFP30, TRPM7, NR3C1, NBPF15, DGKE,
GPHN, ZNF90, TFAM, CWF19L1, MPHOSPH9, CTBS, ZBTB6, ABCD2, EED, POLE3, TEKT3, ACSS2, USPL1, RWDD4, BTN2A1, ZNF670, LINC00526, DHX15, HCG4, PPP4R3A, UNC79, LMNB1, YEATS4, PROSER1, NAA35,
MAGI1, HNRNPM, THAP2, NFYC-AS1, SUPV3L1, MAML1, PCDHA8, CUZD1, PM20D2, ERCC5, AP4B1, MED6, MARCKS, SLC35A1, EDRF1, SRRM1, LINS1, ZNF776, BCLAF1, TNNC1, ZNF875, JAML, AMY2A, SEPTIN7P9, IP6K2,
ZNF200, TBC1D20, CEP120, TMPO, SUPT7L, ZCCHC8, C18orf15, ANP32A, KCTD6, USP45, URI1, DUSP12, RPL21, RFLNB, MAP3K2, NOAZFP, H2BW4P, MFAP1, TTC13, PKD2L2, WDR70, PCNA, OTX2, KDM5B, ZNF175,
TUT4, RNF166, DDX27, SPRY2, NFIA, XPA, MACF1, LOC100128288, GNRHR2, ARB2A, EBF1, ZFP91, FBXW2, POLH, NCOA5, TASOR2, MED1, IL16, SNHG17, PHAX, KNSTRN, RBM4B, RPL11, SENP6, ZNF540,
ARSJ, ELF2, ZNF578, SRSF3, YY2, RFWD3, EML5, SS18L2, RIT2, PLGLB1, TOP1P2, NCOA3, C9orf72, ZDHHC13, HNRNPH3, ANKAR, ZNF800, CHD1L, ZNF280D, SEPHS1P1, NBPF1, NCR3, RRAGD, FAM133B, NUFIP2,
RDM1, SUGT1P3, FKBP14, ZNF418, SNHG10, GPATCH1, GPR180, DDHD1, LOC729409, ARL5A, PGBD1, TET1, FAM24B, ARL17A, CCNT2, ATP11B, ZNF14, PPWD1, CTR9, PCF11, CFDP1, PRUNE1, TTC7B, POGZ, ZNF514,
ZNF300, HPS4, RPL13, ICE1, CHD2, HMGN1, AKAP12, RCOR1, PARGP1, UQCC4, PLAC8L1, ZNF45, PPP1CC, CTSK, ZNF582, GZF1, PCDHA13, ZNF765, ZNF266, CHN2, ZHX3, PER3, USP6, ANAPC16, SLC33A1,
H2BC18, PCDHA1, TSNARE1, VHLL, PA2G4, FLJ42393, EXO5, GKAP1, LIF, KBTBD3, TSC22D3, SREK1IP1, NSD1, SART3, TLL1, CRYZL1, THAP7-AS1, CUL3, NCK1, LSM8, CCT8, APMAP, PUS3, IRS1, RRM1,
CEP78, SLC9A5, DIPK2A, ST7-OT3, LOC643441, SYNE1, NR2C1, TMEM128, MAGOH, BRWD1, PTBP2, RASA2, TNRC6A, DICER1, CEP295, H3C13, PIWIL4, ERCC6L2-AS1, TRIM4, HMCES, DGKD, PCDHA5, BCL2A1, RRH, SPTY2D1,
NAE1, CCDC144NL, ARL5B, GSE1, ST18, RIMS2, SRSF1, PCDHGB7, LGR4, XPO4, PPM1A, SLC25A38, SPINT1, RBM41, LINC00597, ADAM17, TOB2, C18ORF21, CASP12, ZNF518A, ZBTB38, UBA6, PARD6B, TRIM33, MICU2,
HNRNPDL, EIF2A, CAMSAP1, EIF2S2, FIGNL2, AGAP11, METTL3, CYB5R4, BBS10, PPM1H, GPR171, CCT4, ANGPTL7, ALPL, NRXN3, KDM7A, ULK2, NREP, TSKS, CCNG2, SRGAP2C, SFMBT1, SNW1, ZNF749, NRF1,
UBXN7, ZNF141, BTBD3, TXNDC16, TAF1D, MSL2, ZNF595, SMC6, MICAL2, INO80D, MTMR8, HNRNPA1P33, ZNF611, ZUP1, CHD7, MRPL43, LOC100131289, MGC16142, RYK, FOXJ2, API5, ZXDB, ZC3H7A, TMEM129, DENND6A,
VAPA, MGAT4A, ARHGEF10L, PARP2, TAF7, KDM6A, TARBP1, ANKHD1, AKAP1, EXOC4, SYT4, LOC729222, HPX, RPS6KB2, ZNF205-AS1, MED13L, SRRT, PLCG1, ANKRD6, UTP14C, ZNF227, ZNF91, PHF3, ETAA1, TNFSF4,
RICTOR, MAB21L1, KCNK1, DNAJC3-DT, CFAP97, AFF4, DDX46, SETDB1, ZNF496, RPL21P44, IGFBPL1, TPR, CCDC117, CSPP1, LOC646870, PIP5K1B, NVL, THRAP3, GPALPP1, AHCTF1, PDE4DIP, PDE12, PLCL2, PYM1, SF3B1,
UTP6, LOC284837, PRSS33, USP39, TLE5, SMARCAD1, RPL9, MTERF4, NCOR1P1, CRAMP1, SMC1A, STYX, SNHG7, STAM, SDHAF1, JADE1, BAZ2B, SLC22A5, POLE, RNF115, NUP35, SLC35A3, LOC100286946, PRPF6, FCHO2,
HERC2P4, H3C3, ZNF350, FAM53C, ZNF160, BRD10, RINT1, C5orf24, TCF19, RPL6, MCM8, VPS13B, TCAIM, TVP23C, PRKAB1, NUBP1, CEP95, APRG1, RPL3P2, SLF1, LOC728485, PUS7L, SNAI2, RNF103, HERC3,
ADAMDEC1, ZBTB39, GLIS1, GABRA6, NAA15, PAGR1, CEP85L, ZFAND1, TIAL1, ZNF182, RAD21, PRKRA, SCYL3, IPO5P1, THOC3, PPM1D, SUFU, MKNK2, ANKRD36BP2, SON, ZNF625, SMIM13, TOP1, PRDM4, WTAP,
KCNK10, CHGB, ZBTB44, POP1, SYCP2, PTPN18, DCUN1D2, EPC2, USP48, PPP4R3B, KAT8, LMNB2, KRABD1, ZNF283, TAS2R45, HNRNPA0, ZNF197, KLRA1P, YEATS2, RPL22, TAS2R5, AKR7A2P1, TCEA2, SHOC2, ZNF660,
NUP133, LEO1, ETV1, TERF1, GEMIN2, KLHL20, PPP2R2D, ZNF567, PTPN12, C20orf203, NMUR1, POLR1D, MZT1, ZKSCAN8P1, GEMIN4, PQBP1, ZNF616, LOC100130357, LRRC40, USP16, CNEP1R1, NFIB, NUP155, LRRC37A16P, RELCH,
TPM4, LOC728175, SMPDL3A, LSM14B, PI4KB, MRNIP, BORA, TENT4A, RBM12B, AGPS, ARSK, ZNF791, KLHL3, LMBRD1, ZNF235, RPGR, CA10, ZNF345, PIBF1, SELENOI, ZNF137P, ZNF461, ZNF789, TTBK1, PIAS1,
SYCP2L, XPNPEP1, KMT2E, IMMP1L, ZNF320, SLC71A2, UBN2, SAMTOR, ZNF224, AOPEP, FSCN3, PAN2, ANKRD10, ZNF799, LOC729141, EIF3D, RPS6KA5, GFPT2, SHLD1, RIF1, UTP15, MTRF1L, DNMBP, TMSB15B, RNF144A,
CA3, TRANK1, TRA2B, ZBTB8A, CCZ1, PIKFYVE, RPL15, GABPB1-IT1, CAPN7, XRN2, ZNF211, DTYMK, IBTK, LYSMD3, MBD5, USP42, ZNF202, ERC1, EOMES, MBTPS1, ZNF507, RPS11, KLRG1, B4GALT4, HSF2,
LINC01530, NEBL, PCDHAC2, ZNF75D, IGBP1, CLK2, PHF20L1, KBTBD7, ZKSCAN7, EIF2S3, MTDH, RIPK3, SPDYE5, NBEAL1, ABLIM1, WAPL, GPR135, RSRC2, AMBRA1, NGLY1, EIF4ENIF1, SRFBP1, DDX21, PLEKHO1, TTLL1,
ZNF420, SLC9D1, ZBTB10, TSPAN7, DDX20, RBM17, ZC3H13, RNLS, ZNF630, LRRC37B, NGDN, FAM209A, THSD1, CXXC5, FAM218A, HMGXB4, NRIP1, ZNF140, DRICH1, PEX13, H3C8, MAPK14, FABP7, ZNF443, C2orf15,
CD40, ZNF599, ZNF714, PTCHD1, CBLL1, TCF4, RBM14, NACAD, ZNF492, SLC16A7, GPN3, KIF2C, ACAD8, FBXO22, LOC100289026, KARS1, MTMR7, MARCHF7, MYRFL, DUSP16, H4C3, CEP57, TXNRD2, ELK3, HECTD2,
ZSCAN16, NFRKB, ZNF473, KCNRG, AGAP4, CRK, SEC62, DSTYK, CWC25, F2, NXF1, MATCAP2, GAPVD1, ADD3, SUN1, DDX55, ERO1B, COQ10B, LOC644006, LEMD3, EXPH5, ANKS6, GK5, HARS2, AFG2B,
PCBP3, ZNF23, RPS7, SRPK1, JAK2, CTAGE1, RBL2, C17orf58, SAV1, ZFY, PCDHGB6, SLC38A9, WDR11, GTF2H1, FANCB, TTF1, SLC19A2, BRAF, DCAF8L2, PCDHGA5, OR10K1, PKIB, POLD3, SMARCD2, GDAP2,
ZNF563, ZNF654, GGA2, DDX5, RGS17, VCPKMT, TUBD1, NBPF11, STX3, SYF2, WHAMM, NFYA, ZNF329, TFDP3, HEATR6, EIF4E, CACNB4, KIAA0825, NOL10, TAS2R43, TRDMT1, BTN2A2, RCE1, DCP1B, USP13,
HAUS1, PIGH, DROSHA, LOC100131471, PDCD6IPP2, COX10, TLCD4, INTS8, ERI1, ZBTB14, AMMECR1L, RFC3, LSM14A, TMCC1, TFCP2, PDCD7, ZNF429, AMZ2P1, SF1, PKNOX1, CHTOP, ZNF223, GSTCD, ZFP1, PHC1,
FSTL5, NCOA6, LOC389831, TCERG1, PLG, ZNF76, DEPDC5, TBC1D9, KLHL8, INTS10, TIMELESS, DDX17, MIX23, NTM, ZNF813, ZMYM5, ZNF726, WRAP53, KIF15, ZNG1A, GP6, RNF148, SPON2, CPLANE1, BAZ2A,
UBE2J2, ZNF280C, THAP11, ZSWIM5, PHB2, HDAC8, TDP1, CCDC171, KCNJ3, ZNF30, NHLRC2, BMS1P1, ZNF254, LINC01011, SH3BP5, PSD3, GRPEL2, HNRNPR, TGDS, CAPN15, ZNF502, FEM1C, ANKK1, ZNF419, PRKAA2,
VPS13C, UBAC2, DBF4, CLP1, SLC35B3, SLC26A2, TRIM9, DRAP1, ZNF17, SMS, ZNF8, DSCC1, RPS27A, PTCD3, ZNF124, LOC285074, H3-3A, MTCL1, PAG1, TSTD2, CYP2R1, FUT2, ILF3, NARS2, ZIK1,
POLA2, SUMO1P1, ZGRF1, RSL24D1, MTRF1, LOC731157, HDDC2, YAE1, PDE1A, NIPBL, ABCC5, POLR1B, KDM5A, FBXL12, NUP88, KBTBD12, ACKR1, UNG, AGL, NRG4, FAM27E5, SFXN3, MYL4, PCCA, MACROH2A2,
CKMT1B, CRIP3, MOGAT2, STX10, NAPRT, ZNF383, H4C5, AHI1, RSL1D1, KIDINS220, RPAIN, SF3B3, LINC00473, LOC493754, CNOT4, SMU1, LAMC2, TAS2R4, TSTD3P
